GO term: protein N-terminal-serine acetyltransferase activity
Species: Candidozyma auris
Database: Gene Ontology annotations
Description: Catalysis of the reaction: acetyl-CoA + N-terminal L-seryl-[protein] = CoA + H+ + N-terminal Nalpha-acetyl-L-seryl-[protein].
Identifier: GO:1990189
Synonyms: peptide-serine-alpha-N-acetyltransferase activity
Parent terms: is a protein-N-terminal amino-acid acetyltransferase activity
Aspect: molecular function
Evidence codes: IEA electronic annotation

Genes annotated directly (1):
- B9J08_000538: enables, IEA
